NCIH2029 LUNG
Homo sapiens, Enrichr library Cancer Cell Line Encyclopedia

Set type: genes highly expressed in a cancer cell line relative to other lines
Resource: https://portals.broadinstitute.org/ccle/home

Genes (364):
MARCHF11, ABLIM2, ACTL10, ACTL6B, ADAM28, ADAMTSL2, ADARB2, ADARB2-AS1, ADCY5, ADCYAP1, ADGRB3, ADGRF2P, AK9, AKAP6, AKIRIN1, ARHGEF38, ARL15, ASCL1, ASXL3, ATG4D, ATP6V0B, BAALC, BCL2L2, BMP8A, BMP8B,
BRMS1L, BTF3L4, C14orf119, C1orf87, CA10, CACNA1A, CADM2, CALCA, CALHM6, CAMK2B, CBFA2T2, CCDC17, CCDC178, CCDC30, CCR8, CDH18, CDH26, CDKN2B-AS1, CDKN2D, CDON, CEACAM5, CEACAM7, CELF4, CERS4, CFAP91,
CFAP95, CGA, CHAD, CHD6, CHIA, CHRNA9, CHST1, CIROZ, CKMT2, CLIC6, CLNK, CNKSR3, CNTNAP2, CNTNAP5, CRHR1, CRISP3, CRYBA1, CRYGB, CSNK1A1P1, CTPS1, CXXC4, DAPL1, DBH, DDC, DDX25,
DIRAS2, DLL1, DMAP1, DMRT3, DNALI1, DOCK3, DPP10, DRD3, DYDC2, EFCAB7, EFR3B, ELAVL4, ELOVL2, ENTPD3, EPB41L4A-DT, EPHA7, EPHX3, ERICH5, EXO5, FAAH, FAAH2, FAM13A, FAM163A, FAM228A, FAM3B,
FAXDC2, FBLN7, FBXW4P1, FGF14, FGF9, FLJ30430, FRAS1, FRMPD1, FRMPD3, FSIP2, FXYD6, GAD2, GADD45G, GLRA3, GNA14, GPC5, GPR6, GRIK1, GRIK3, GRP, GUCY1B2, H1-1, HECTD1, HECTD4, HEPACAM2,
HEY2, HFM1, HIF3A, HOMEZ, HOXB5, HS3ST6, HSBP1, HSD17B6, HTR4, IFNA1, IGSF21, ILDR1, ING1, INPP5J, INSM1, IRX2, ITGA9, JAKMIP1, JHY, KBTBD12, KCNB2, KCND2, KCNG3, KCNH7, KCNH8,
KCNK17, KCNK9, KCNMB2, KCNQ1, KCNQ3, KCNV2, KDM1B, KDM4A, KIF19, KIF1A, KLHL41, KLK11, KLK12, KLK14, KLRC3, KPNA5, KRT40, KRTAP1-3, KRTAP13-1, KRTAP17-1, KSR2, LCN15, LCT, LFNG, LINC00593,
LINGO2, LOC100130155, LOC100130557, LOC100505533, LOC100505676, LOC100505758, LOC100505920, LOC100506409, LOC100506495, LOC100506798, LOC100506827, LOC100507206, LOC100507240, LOC100507278, LOC100507353, LOC100507443, LOC100507498, LOC100507580, LOC100507594, LOC100652860, LOC100652996, LOC145837, LOC285878, LOC338799, LOC388780,
LOC390940, LOC643201, LOC645355, LOC647107, LOC728052, LOC729296, LRG1, LRRC7, LZTS3, MACF1, MEAF6, MGC13053, MIAT, MICAL2, MIR646HG, MMP26, MNAT1, MOV10L1, MRTFB, MS4A15, MS4A8, MTF1, MUCL1, MYCL, MYH6,
MYO16, NDUFS5, NEB, NELL1, NFYC, NGDN, NKAIN2, NKX2-1, NOL4, NPPA, NPTX1, NR0B2, NRXN1, NSG2, NUBPL, OPRK1, OR10J1, OR51E2, OSCP1, PANX2, PCDH8, PCDHA3, PCDHB4, PCSK1, PCSK2,
PDE11A, PDE6A, PDE8B, PEX5L, PHYHD1, PLEKHH2, PLIN4, PLIN5, PLXNA2, POPDC1-AS1, PPIE, PPIEL, PPP1R3E, PRMT5, PRR19, RAB3B, RALGAPA1, RALYL, RBM23, REM2, RET, RIMKLA, RIMS2, RIPPLY3, RLF,
RMST, RNF148, RNF183, RNF186, RRAGC, RSPH4A, RUNX1T1, RWDD1, RYR2, RYR3, SAXO5, SCGN, SCIN, SCMH1, SCN2A, SCN3A, SCNN1A, SEC11C, SERGEF, SEZ6, SFTA3, SFTPA2, SFTPB, SGSM1, SHISA8,
SIX4, SIX6, SLC22A23, SLC29A4, SLC35D3, SLC4A11, SLC6A17, SLC6A20, SLCO4C1, SMOC2, SMPD3, SNCAIP, SPAG11B, SPATA6, SPPL2B, SPTB, SPTSSA, SPX, SRP54, SRPK3, SRRM4, ST18, STAB2, STK32A, STX19,
STXBP5L, SVBP, SYT13, SYT4, SYT7, SZT2, TAGLN3, TCEANC2, TCERG1L, TFCP2L1, TMEM132D, TMEM59, TMEM61, TMEM74, TPH1, TRIM9, TRIT1, TSHZ2, TSPAN11, TSPYL1, TSPYL4, UBE2QL1, UCP3, UNC5A, UNC80,
USP2, USP27X, WNK2, YRDC, ZBTB7C, ZFHX2, ZFP69B, ZMPSTE24, ZNF233, ZNF3, ZNF626, ZNF684, ZNF852, ZUP1
